# orotidine-5'-phosphate decarboxylase activity

Organism: Pseudomonas aeruginosa PAO1
Source: Gene Ontology annotations
Aspect: molecular function
Evidence codes: IBA biological aspect of ancestor; IEA electronic annotation

Catalysis of the reaction: H+ + orotidine 5'-phosphate = CO2 + UMP.

Genes annotated directly (1):
- pyrF (orotidine 5'-phosphate decarboxylase): enables, IEA; IBA

Identifier: GO:0004590
Parent terms: is a carboxy-lyase activity
